Organism: Danio rerio
Source: FishEnrichr library GO Biological Process GeneRIF Predicted zscore
Set type: genes predicted for the term from their co-expression with genes already linked to it

Genes (60):
- cep72 (centrosomal protein 72)
- fdx1b (ferredoxin 1b)
- arl6 (ARF like GTPase 6)
- amh (anti-Mullerian hormone)
- esr2b (estrogen receptor 2b)
- ift88 (intraflagellar transport 88 homolog)
- myod1 (myogenic differentiation 1)
- cyp11a1.2 (cytochrome P450 family 11 subfamily A member 1, tandem duplicate 2)
- foxj1a (forkhead box J1a)
- ift56 (intraflagellar transport 56)
- ruvbl2 (RuvB-like AAA ATPase 2)
- nphs1 (NPHS1 adhesion molecule, nephrin)
- wee1 (WEE1 G2 checkpoint kinase)
- slc26a2 (solute carrier family 26 member 2)
- map9 (microtubule-associated protein 9)
- kif17 (kinesin family member 17)
- sycp1 (synaptonemal complex protein 1)
- bbip1 (BBSome interacting protein 1)
- cc2d2a (coiled-coil and C2 domain containing 2A)
- aldh1a2 (aldehyde dehydrogenase 1 family, member A2)
- cftr (CF transmembrane conductance regulator)
- cfap298 (cilia and flagella associated protein 298)
- ddx4 (DEAD-box helicase 4)
- ncln (nicalin)
- ttll3 (tubulin tyrosine ligase-like family, member 3)
- ptgdsb.1 (prostaglandin D2 synthase b, tandem duplicate 1)
- elavl2 (ELAV like RNA binding protein 2)
- dzip1l (DAZ interacting zinc finger protein 1 like)
- ift54 (intraflagellar transport 54)
- musk (muscle, skeletal, receptor tyrosine kinase)
- odad3 (outer dynein arm docking complex subunit 3)
- gtpbp3 (GTP binding protein 3, mitochondrial)
- dnaaf11 (dynein axonemal assembly factor 11)
- mustn1a (musculoskeletal, embryonic nuclear protein 1a)
- slc2a10 (solute carrier family 2 member 10)
- casp2 (caspase 2, apoptosis-related cysteine peptidase)
- cfap53 (cilia and flagella associated protein 53)
- ahi1 (Abelson helper integration site 1)
- piwil2 (piwi-like RNA-mediated gene silencing 2)
- ehd1b (EH domain containing 1b)
- thraa (thyroid hormone receptor alpha a)
- daw1 (dynein assembly factor with WD repeats 1)
- dmrt1 (doublesex and mab-3 related transcription factor 1)
- nkx2-5 (NK2 homeobox 5)
- stk36 (serine/threonine kinase 36 (fused homolog, Drosophila))
- prok2 (prokineticin 2)
- nptx2a (neuronal pentraxin 2a)
- ift38 (intraflagellar transport 38)
- cetn4 (centrin 4)
- cdkl1 (cyclin dependent kinase like 1 (CDC2 related kinase))
- dnaaf4 (dynein axonemal assembly factor 4)
- vipas39 (VPS33B interacting protein, apical-basolateral polarity regulator, spe-39 homolog)
- tcf21 (transcription factor 21)
- clrn1 (clarin 1)
- gsdf (gonadal somatic cell derived factor)
- mespaa (mesoderm posterior aa)
- mboat4 (membrane bound O-acyltransferase domain containing 4)
- pgr (progesterone receptor)
- drc4 (dynein regulatory complex subunit 4)
- cnpy1 (canopy FGF signaling regulator 1)

Set: androgen biosynthetic process (GO:0006702)
